Organism: Homo sapiens
Source: miEAA, miRPathDB GO Biological process mature

microRNAs (18):
- hsa-miR-3914
- hsa-miR-125a-5p
- hsa-miR-29a-3p
- hsa-miR-9-5p
- hsa-miR-155-5p
- hsa-miR-34a-3p
- hsa-miR-199a-5p
- hsa-miR-199a-3p
- hsa-miR-744-5p
- hsa-miR-128-3p
- hsa-miR-200c-3p
- hsa-miR-204-5p
- hsa-miR-126-3p
- hsa-miR-133b
- hsa-miR-574-3p
- hsa-miR-133a-3p
- hsa-miR-34a-5p
- hsa-miR-124-3p

microRNA set: positive regulation of muscle cell differentiation
